# G protein-coupled serotonin receptor activity

Organism: Caenorhabditis elegans
Source: Gene Ontology annotations
Aspect: molecular function
Evidence codes: IBA biological aspect of ancestor; IEA electronic annotation

Combining with the biogenic amine serotonin and transmitting the signal across the membrane by activating an associated G-protein. Serotonin (5-hydroxytryptamine) is a neurotransmitter and hormone found in vertebrates and invertebrates.

Genes annotated directly (3):
- ser-6 (G-protein coupled receptors family 1 profile domain-containing protein): enables, IEA
- ser-7 (G-protein coupled receptors family 1 profile domain-containing protein): enables, IBA; IEA
- tyra-3 (G-protein coupled receptors family 1 profile domain-containing protein): enables, IEA

Genes annotated directly: enables, IBA (5):
dop-1, dop-2, dop-4, dop-6, octr-1

Identifier: GO:0004993
Synonyms: 5-HT receptor; 5-hydroxytryptamine receptor; G protein coupled serotonin receptor activity; G-protein coupled serotonin receptor activity
Parent terms: is a G protein-coupled amine receptor activity
